Organism: Rattus norvegicus
Source: MSigDB C2, Enrichment Map gene sets
Note: members projected from human orthologs

Genes (39):
Prkaca, Col4a5, Col11a1, Col6a2, Met, Col4a1, Mmp1, Ccl5, Mapk1, Col9a2, Col3a1, Sdc1, Mmp7, Col8a2, Col1a1, Col9a1, Bsg, Hgf, Col17a1, Col4a3, Col11a2, Col16a1, Mapk3, Col8a1, Col2a1,
Col14a1, Col13a1, Col15a1, Sdcbp, Lama5, Hpse, Col5a1, Col12a1, Col1a2, Mmp9, Tgfb1, Ppib, Cask, Col5a2

Pathway: PID_SYNDECAN_1_PATHWAY
